Organism: Macaca mulatta
Source: Gene Ontology annotations
Aspect: biological process
Evidence codes: IBA biological aspect of ancestor; IEA electronic annotation; ISS sequence or structural similarity

Genes annotated directly (6):
- SYNDIG1 (synapse differentiation inducing 1): involved in, IEA; IBA
- LRRC4B (leucine rich repeat containing 4B): involved in, IBA; IEA
- SRPX2 (sushi repeat containing protein X-linked 2): involved in, IBA; IEA
- CUX2 (cut like homeobox 2): involved in, IEA; ISS (occurs in cortical layer II; occurs in cortical layer III)
- SLITRK2 (SLIT and NTRK like family member 2): involved in, IBA; IEA
- IL1RAP (interleukin 1 receptor accessory protein): involved in, IEA; ISS

Genes annotated directly: involved in, IEA (8):
- WNT7A (Wnt family member 7A)
- EPHB2 (EPH receptor B2)
- GPRASP3 (G protein-coupled receptor associated sorting protein family member 3)
- BDNF (brain derived neurotrophic factor)
- EPHB1 (EPH receptor B1)
- DLG5 (discs large MAGUK scaffold protein 5)
- EPHB3 (EPH receptor B3)
- GRID2 (glutamate ionotropic receptor delta type subunit 2)

Genes annotated directly: involved in, IBA (8):
- CLSTN1 (calsyntenin 1)
- CLSTN2 (calsyntenin 2)
- CLSTN3 (calsyntenin 3)
- GHRL (ghrelin and obestatin prepropeptide)
- SLITRK3 (SLIT and NTRK like family member 3)
- SLITRK4 (SLIT and NTRK like family member 4)
- SLITRK5 (SLIT and NTRK like family member 5)
- SLITRK6 (SLIT and NTRK like family member 6)

Further genes annotated to more specific terms (5):
SEMA4D DLG4 SEMA4A LRRC4C VSTM5

GO term: positive regulation of synapse assembly
Any process that activates, maintains or increases the frequency, rate or extent of synapse assembly, the aggregation, arrangement and bonding together of a set of components to form a synapse.
Identifier: GO:0051965
Synonyms: positive regulation of synapse biogenesis; positive regulation of synaptogenesis; up regulation of synapse assembly; up-regulation of synapse assembly; upregulation of synapse assembly
Parent terms: is a positive regulation of nervous system development; is a regulation of synapse assembly; is a positive regulation of cell junction assembly
Regulates: positively regulates synapse assembly
Child terms with annotated genes: positive regulation of excitatory synapse assembly (5); positive regulation of inhibitory synapse assembly (2)
